Transcription factor: SPDEF (SAM pointed domain containing ETS transcription factor)
Species: Homo sapiens
Database: ChEA3 tissue library, upper GI
Content: genes co-expressed with the factor in samples of this tissue

Co-expressed genes (300):
IHH, CTD-2182N23.1, RPS15AP40, SPCS2P1, FOLR1, PNMT, RGS17P1, GDF15, AFM, RP11-14C10.2, CYSTM1, H2AC19, SPINK1, ANXA10, VSIG2, C16orf89, GSTA2, SPATA32, RP11-618P17.4, TM4SF5, RASGEF1A, FAHD1, SMIM24, CXorf49, CXorf49B,
BX842568.4, AC005086.1, NR0B2, BAHCC1, LAMTOR1, HMG20A, HMOX1, SLC68A2P, CARNS1, HGD, SIK3, SAMD10, GATA6, RBM8B, POU2AF3, HNF1A, GSTA1, STARD10, LGALS2, DNAJC2, KLC3, H2BC4, ABCC6P2, AGR2, TCEA3,
RPL15P18, FOXP4, GCNT1, RAET1K, GARIN5A, AC091492.2, HSPD1P6, SEMA4G, AL590762.6, CDC50A, FMOD, BFSP1, C2orf72, H2BC11, NMB, CDH10, HPN, HSF4, FZD5, LTK, SLC4A4, S100P, IMPA2, PRDM16, RP11-73B8.1,
HNF4A, AP1G2, ITGB2, ATF3, FOXQ1, TMEM53, BMP3, ARL5B, CDC42EP1, RASSF7, EPCAM, BMP2, CRACR2B, IL2RG, CHKA, PPARG, RP5-1187M17.10, HDHD3, B3GNT7, CLDN18, FOXA3, UGT2A3, FOXA1, DUSP9, GALNT12,
DGCR6L, CHMP4C, RGS4, CDNF, GUCY1B2, ELF3, HMGCS2, UNC5CL, CRB3, ELOVL4, SLC29A2, MRO, GLB1, EMID1, GMDS, SGK2, PLEKHH1, PFKL, ETV5, VILL, ETNK1, SLC38A11, RPS6, ADPRM, TOX3,
NCR1, IL17RC, SLC12A2, ZNF671, AGPAT5, CYB5A, OVGP1, TMEM87B, CTSE, GPR160, H2AC6, FAM3B, RHOT2, EGLN3, TMEM125, MECOM, ERN2, RPS7, MUC5B, PABPC1P3, PTGR2, DDAH1, GATA4, TTLL11, LLGL2,
CYP2W1, PTPRH, PTP4A1, ADCY6, CNKSR1, SPTSSB, MKRN2OS, GPRC5C, FAR1, LRATD2, GAK, ZNF341, AKNA, CLDN19, SERPINA4, TXNIP, FGFR4, TMEM86B, CLU, ADH1C, GATA5, MMP15, EIF4EBP3, RPS3P6, GHDC,
MUC6, ASL, CLDN12, MGST2, ATP4B, ZNF614, TMC4, DGKQ, KDF1, TSPAN8, WIPF2, HPCAL1, AMN, SLC39A5, CLUL1, A4GNT, SLC44A3, FAHD2B, ELAVL1, PELI2, CLIC1, LYZ, COX17, HIBADH, TRIM50,
IMMP2L, SLC27A3, PDIA5, PIGZ, LENG8, CA8, SEC23IP, CKB, VSIG1, ABCC3, PHLDA2, FUCA1, KIF12, ATP4A, DMKN, GPRC5B, CDC50B, RPS16P9, TMED4, KLF2P1, RP11-1029F8.1, TPD52, SLC10A3, ARHGAP8, TIGD6,
CCKBR, TFF2, MIR1199, H2AC18, SH3RF2, WFDC3, TMEM63A, ANGPTL3, SLC39A4, RAB40B, CHPT1, PLPBP, ARFIP2, TXNDC17, ENTPD5, DHRS7, SEL1L3, PGCKA1, SDF4, PCYT1A, MRPS22, RP1-302G2.5, PI4KAP1, SDCCAG8, MYRF,
SPOCK2, CDK2AP2, SNRNP70, AC234582.2, LSR, WDR6, RECQL5, RNF128, MSMB, RP5-1068B5.1, TMED5, C3orf52, RAB17, ACSS1, SLC19A2, ITM2C, ZNF354A, KISS1, TMEM238L, ZNF223, TPRN, SLC9A2, CYB5R1, JUN, GGNBP2,
CHKB, ITPRID1, ACAD8, LRIG3, BLNK, SLTM, TMSB4X, TMUB1, RP11-395P16.1, CD3G, RP5-862P8.2, COL27A1, CAPZA3, GCG, SPATA20, LPAR5, CRELD1, RNF5P1, SEMA3B, PDCD4, ANKRD28, SOWAHA, MITF, RP11-290D2.5, SPINT2
